Organism: Drosophila melanogaster
Source: FlyEnrichr library GO Biological Process 2018
Set type: genes annotated to a Gene Ontology biological process

Genes (31):
Cam, CG17059, cry, dco, ebi, Ekar, Galphaq, Gbeta76C, Gycalpha99B, Ih, inaD, ninaE, norpA, PIP5K59B, PIP82, rdgA, rdgB, Rh3, Rh4, Rh5, Rh6, Rh7, tim, TotA, TotB,
TotC, TotE, TotF, TotZ, Ttd14, Xport-A

Gene set: cellular response to light stimulus (GO:0071482)
